Organism: Homo sapiens
Source: Harmonizome dataset GDSC Cell Line Gene Expression Profiles
Set type: cell line
Association: gene-cell line associations by differential expression of gene across cell lines
Measurement: gene expression by microarray

High expression (135):
NPAT ARCN1 CBL ZNF143 CUL5 DPAGT1 CSF2 ACAT1 SLC35F2 VPS11 GOLGA4 TRAPPC4 BIRC3 THY1 HSD11B1 MEPE NGF YAP1 DDX10 BIRC2 HINFP KCTD9 KIF18A ATM C1GALT1C1
CUL3 NPPB OR7E19P TCEAL1 TMEM123 PPP4R4 FGF1 PIK3C2A DYNC1H1 AOX1 SUPT3H APIP KMT2A KCNK2 ACOT9 TEX11 EXT2 AMPH MED14 RWDD2A PARVA CNN3 MEOX1 DRC9 APPL2
NAT8B DYNC1LI1 POLR3G SLC6A5 LHX5 SERPINB7 HCCS KATNA1 PGM3 RIC8A AASS TGFB2 ADAMTS5 TWSG1 RPP30 SOCS5 ALDH1B1 KRT34 SLC66A1 CORO1C SAP30L ETS1 CAPN7 TAF13 IPO7
LRRC2 GRPR HCRT BMAL2 PSG4 UCK2 CENPI EBF2 C2CD2L NTF3 GBX2 RASA3 PANX1 PICALM PSG6 AGTR1 RRAGB OPCML EIF4G2 GRAMD2B OR10J1 PSG2 PORCN GPR176 JPH2
CXCL6 IL6 CTSS COLEC10 CPA4 OR2C1 SERPINE1 TENM2 KRT32 FTSJ1 PSMD10 OXSR1 NBPF10 PRRX1 KCNQ4 THBS1 PSG3 NR2C2 IL1B DDB1 MARCHF3 DNAJB4 TCF21 LIMA1 RRAS2
AFG2B CDH13 ZNF442 TIMM10B TCP11L1 PAPPA DLG1 SOD2 TNFRSF11B DIRAS3

Low expression (220):
RTEL1, NKIRAS2, ANAPC5, ATP5ME, RECQL5, KSR1, ZKSCAN3, GAP43, TBX6, SETD1A, ANKRD46, LHPP, FCER1G, ZCCHC4, PBLD, ALG12, SULT1A3, COQ3, DUSP12, PLCB1, LDHAL6B, GPATCH1, ZNF395, GTF3C5, ATP1A2,
TFR2, NAG18, MS4A3, PRCC, CTBP1, STAT6, DHRS4, TFEB, PI4KA, COG4, GPR183, HSPB6, PLIN2, DNAAF11, VEZT, ALG3, EGLN3, MED31, SLC24A1, NDUFS7, CLN6, NIPAL2, ADAM29, ZMYM3, DPYS,
AAAS, ARSA, TUT1, IFT38, E4F1, MXRA8, TRPV6, SLC30A1, MYO15A, TKFC, MLXIP, TAFAZZIN, SULT1E1, CHD8, ZNF696, WNT6, ELOB, TACO1, SFI1, CABIN1, CYP3A43, GAK, RASIP1, SPTBN2, CEACAM1,
SCARB1, RANBP17, CEP131, CCNT2, ZNF155, EPS15P1, UROS, SEPTIN9, IL6R, COX7C, LRRC37A, TRPV1, FBXO46, ISYNA1, FRMD4B, APOBEC2, COPZ1, FCGR3B, HOMER2, DUS2, HPS6, VHL, PARL, PIK3R2, MRPL58,
CHD4, SARS2, MLST8, ACO2, SNRPD3, EIF3K, IRF5, VPS4A, SLC12A5, EEIG1, R3HCC1, NOTCH1, STEAP4, ZNF3, MRPL48, CUX1, PNPO, GTF2H4, KRT13, GTPBP1, SGF29, DPY19L1P1, ABCC5, MAOA, CAPN15,
EI24, TRAPPC6A, TRAFD1, MGAT4C, PIK3R5, TTTY1, ARHGAP45, PIGG, RGS1, ADAMTSL3, NTS, ARR3, MAPK11, KRT23, PRKAB1, BCAT2, FURIN, SLC6A20, TFF3, GTF2E1, ZNF282, SLC9A1, ZXDB, SSBP3, FUT2,
PYCR3, CYP4F12, SBNO2, SLC29A3, CST1, SEMA4D, TRAPPC9, EIF2B5, NEDD8, SLC26A10P, ELMO3, RBM26, ZNF440, AQP1, TOR1AIP2, COQ9, CDIPT, ZNF7, THBS3, WIZ, LRCH3, PTPRS, ZRSR2P1, NOC4L, H4C6,
TXN2, ORAI3, EIPR1, ATP5F1D, IPO13, GPD1, CHRNA3, SLC49A3, MRPL16, SELL, RSPH6A, DYNLL1, NEURL1, ITPKC, SMARCB1, L1TD1, SF3B4, CDHR2, DNAH17, DNASE1L3, SMG5, SHH, MRPL40, FAM53B, FBXW4,
SORL1, OGFOD2, SMARCC2, PKD2L2, SLC25A36, ATP5PO, PLEK, KLK15, KRT6B, SOX30, PNPLA4, FKTN, RAB14, SLC6A3, PGGHG, DNAH3, ASH1L, PITPNM1, DENND4B, BCKDHA

Gene set: SF268
